negative regulation of cell-matrix adhesion
Danio rerio, Gene Ontology annotations

Any process that stops, prevents, or reduces the rate or extent of cell adhesion to the extracellular matrix.

Identifier: GO:0001953
Synonyms: down regulation of cell-matrix adhesion; down-regulation of cell-matrix adhesion; downregulation of cell-matrix adhesion
Parent terms: is a regulation of cell-matrix adhesion; is a negative regulation of cell-substrate adhesion
Regulates: negatively regulates cell-matrix adhesion
Aspect: biological process
Evidence codes: IBA biological aspect of ancestor

Genes annotated directly (1):
- nexmifa (neurite extension and migration factor a): involved in, IBA
